Gene set: LIPT1
Species: Homo sapiens
Database: Harmonizome dataset Pathway Commons Protein-Protein Interactions
Description: lipoyltransferase 1. The process of transferring lipoic acid to proteins is a two-step process. The first step is the activation of lipoic acid by lipoate-activating enzyme to form lipoyl-AMP. For the second step, the protein encoded by this gene transfers the lipoyl moiety to apoproteins. Alternative splicing results in multiple transcript variants. A related pseudogene has been identified on chromosome 13. Read-through transcription also exists between this gene and the neighboring downstream mitochondrial ribosomal protein L30 (MRPL30) gene. [provided by RefSeq, Mar 2011] (NCBI Entrez Gene Database, 51601)
Link: http://www.ncbi.nlm.nih.gov/gene/51601
Set type: interacting protein
Association: protein-protein associations from low-throughput or high-throughput protein-protein interaction data
Measurement: association by data aggregation

Genes (7):
- APP (amyloid beta precursor protein)
- HNF4A (hepatocyte nuclear factor 4 alpha)
- UBC (ubiquitin C)
- TAF1 (TATA-box binding protein associated factor 1)
- MAX (MYC associated transcriptional regulator X)
- TPI1 (triosephosphate isomerase 1)
- MYC (MYC proto-oncogene, bHLH transcription factor)
